ubiquitin protein ligase activity (GO:0061630)
Caenorhabditis elegans, WormEnrichr library GO Molecular Function AutoRIF Predicted zscore

Set type: genes predicted for the term from their co-expression with genes already linked to it

Genes (200):
mtm-3, cyk-4, hst-6, ing-3, cdc-25.2, coh-1, cdl-1, pkn-1, cdh-4, F31A3.5, F54D5.5, cya-1, lex-1, bet-2, gfl-1, scc-1, spat-3, M01E5.3, swsn-7, let-526, rig-4, B0205.1, tsp-12, lat-1, hrpr-1,
smc-3, mys-1, mcm-7, F33E2.5, ceh-58, pqe-1, lin-53, gex-2, let-92, csk-1, cfp-1, mab-20, fbxc-51, let-711, orc-4, ced-9, lsy-22, pcn-1, dpff-1, sax-3, wnk-1, smk-1, pap-1, pola-1, ten-1,
baz-2, zen-4, lsd-1, ced-4, EEED8.15, emb-5, mig-38, tlk-1, pos-1, hrpf-2, npp-10, phf-10, scc-3, sur-2, vab-1, hmg-1.2, R09F10.3, sop-2, tres-1, dscc-1, swsn-6, ani-1, T26C12.3, lin-13, tam-1,
capg-1, src-1, picc-1, pig-1, dpy-27, unc-40, plk-1, hcp-6, W05H9.2, sur-6, cls-3, F52D10.2, mes-4, unc-84, icp-1, ztf-8, let-418, htz-1, efn-4, F12F6.1, ubr-5, hlh-2, Y42H9AR.4, ebax-1, nhr-20,
meg-2, chdp-1, jmjd-2, ergo-1, grld-1, bltp-2, chd-7, brf-1, T09B4.5, aph-1, tbp-1, cyb-1, lin-54, nrde-3, egl-27, pqn-65, tag-266, pqn-59, cdc-14, lin-65, lag-1, trcs-2, citk-1, cht-1, jhdm-1,
isw-1, cnt-2, rbr-2, mcd-1, sam-4, gon-4, daf-1, tba-1, mel-11, K10C3.4, maco-1, hel-1, kle-2, mrg-1, lsy-12, gsp-2, amx-1, alg-2, apr-1, act-2, Y50D4C.6, ccr-4, pcmd-1, swan-1, tol-1,
xpo-1, ulp-2, him-1, hrpa-1, dpy-21, F46H5.4, rif-1.1, efl-1, set-16, pabp-2, inx-3, T09B9.1, dsh-2, swsn-4, unc-71, pbrm-1, gei-4, cam-1, C50B6.3, C33A11.2, C09E7.4, prp-8, sup-17, srgp-1, npp-8,
dcap-2, mbk-2, nrd-1, ZK484.3, hsr-9, grp-1, bath-9, top-2, C05D9.7, unc-59, sdc-1, swsn-1, chd-3, hmp-2, hmp-1, panl-3, dpy-28, dnj-5, asd-1, C41D11.3, sftb-1, C35E7.5, cbp-1, noca-1, attf-2
